Organism: Drosophila melanogaster
Source: Alliance of Genome Resources disease annotations
Evidence codes: IEA electronic annotation

Associated genes (2):
- Sod1 (Superoxide dismutase 1): marker via orthology, IEA based on Sod1 (Rno)
- Sod3 (Superoxide dismutase 3): marker via orthology, IEA based on Sod1 (Rno)

Disease: renal artery obstruction
Narrowing or occlusion of the RENAL ARTERY or arteries. It is due usually to ATHEROSCLEROSIS; FIBROMUSCULAR DYSPLASIA; THROMBOSIS; EMBOLISM, or external pressure. The reduced renal perfusion can lead to renovascular hypertension (HYPERTENSION, RENOVASCULAR).
Identifier: DOID:2972
Synonyms: Renal Artery Obstructions; Renal Artery Stenoses; Renal Artery Stenosis
Parent terms: is a renal artery disease; is a kidney disease; is a Arterial Occlusive Diseases
